# synapse disassembly

Organism: Homo sapiens
Source: SynGO expert annotations, shown on human orthologs

Genes annotated directly (1):
- EPHA4 (EPH receptor A4): (Intact tissue, Genetic transformation, Over-expression, Antagonist / agonist, Antibody, Confocal) PMID 12496762

Further genes annotated to more specific terms (10):
- C1QL1 (complement C1q like 1)
- CDK5 (cyclin dependent kinase 5)
- ADGRB3 (adhesion G protein-coupled receptor B3)
- VANGL2 (VANGL planar cell polarity protein 2)
- PLXNC1 (plexin C1)
- SARM1 (sterile alpha and TIR motif containing 1)
- SKP1 (S-phase kinase associated protein 1)
- NGEF (neuronal guanine nucleotide exchange factor)
- CD47 (CD47 molecule)
- ITGB1 (integrin subunit beta 1)

Identifier: GO:0098883
Parent terms: under synapse organization
Child terms with annotated genes: regulation of synapse disassembly (11)
